# positive regulation of chemokine (C-C motif) ligand 5 production

Organism: Homo sapiens
Source: miEAA, miRPathDB GO Biological process mature

microRNAs (1):
- hsa-miR-4325
